Organism: Homo sapiens
Source: GeneSigDB
Tissue: Colon
Study organism: Human
Platform: affy_U133Plus2
Source paper: PMID 18927307, table21

Genes (14):
- ARF1 (ARF GTPase 1)
- CLTC (clathrin heavy chain)
- CTBP2 (C-terminal binding protein 2)
- DLG1 (discs large MAGUK scaffold protein 1)
- KANSL1 (KAT8 regulatory NSL complex subunit 1)
- MALAT1 (metastasis associated lung adenocarcinoma transcript 1)
- MCCC2 (methylcrotonyl-CoA carboxylase subunit 2)
- NCOR1 (nuclear receptor corepressor 1)
- PPP3CA (protein phosphatase 3 catalytic subunit alpha)
- REPS1 (RALBP1 associated Eps domain containing 1)
- SNRPA1 (small nuclear ribonucleoprotein polypeptide A')
- SP1 (Sp1 transcription factor)
- STK4 (serine/threonine kinase 4)
- TPMT (thiopurine S-methyltransferase)

Signature: Colon_Allen08_16genes
Table 2. Sixteen in vitro-derived predictive signature of response to 5-FU/CPT-11 therapy
